Organism: Homo sapiens
Source: Enrichr library Cancer Cell Line Encyclopedia
Set type: genes highly expressed in a cancer cell line relative to other lines
Resource: https://portals.broadinstitute.org/ccle/home

Genes (485):
EML5, MORN4, KYAT1, LRIG2, SPATA7, PDZD4, FOXO4, PSD2, IFT140, FAM163A, CACNG4, FAM209B, MYT1, UNC79, LOC100506642, VN1R1, RGS4, CRELD1, LHFPL4, SH2D3C, NACAD, EYA1, SLC18A1, DPYSL4, SYT5,
DACT3, GRM7, MIAT, NHEG1, CEP131, KBTBD6, GAREM2, PHF21B, ARNT, BSN, AURKC, NKAIN1, PCBP3, PRPH, RAB39A, ZYG11B, CPLX1, SGSM3, SHC2, EXOC4, NR6A1, TMEM8B, NTAQ1, BRWD1, ADAMTS9,
NUDT16, TRIM67, FLJ22184, RBFOX3, LRRC70, POLR3D, RCOR3, LAMB2P1, FAM162B, TLCD3B, CACNA2D2, CNTFR, CDK5R2, PER1, XAGE3, INTU, EBF4, NFATC4, CNTN1, LOC100506425, DDX50, FAM219B, MEAF6, CTIF, H19,
FXYD6, LSMEM1, TET1, ELAVL3, GTPBP1, HAND2, KCNB1, MIR7-3HG, CRIPAK, CPXM1, GALNT16, SGSM1, GCK, DCX, SNAPC2, MAPK8, SRRM3, PIWIL2, SULT4A1, GPC5, MAP6, AACSP1, ARHGDIG, SLC26A10P, SCN3B,
MYT1L, ATE1, SHD, LINGO2, MTA1, PPFIA4, PIN1P1, PAK5, RFX3, ATF2, CCNB1IP1, FOXN4, STARD9, MKRN1, MAB21L2, SPICE1, PHF21A, ALK, GPR173, DPYSL5, MMP24, LOC100505576, TMEM59L, LETMD1, RP1-177G6.2,
YPEL2, TCP11L2, HMX1, LOC254128, GAL3ST3, ADCYAP1R1, ELAVL4, ZNF496, FAM184B, ZRANB1, ADAM22, CIRBP, NHEJ1, ST8SIA2, NAT14, EPHA6, ATCAY, CRY2, PIKFYVE, JAM2, NPFFR1, RADIL, PNMA2, LRP5L, HADHA,
EDA2R, PHYHIP, SYP, GNG4, FLJ45983, LOC645722, TLX2, ADGRB2, PLPPR4, UNC5A, FIMP1, THOC5, PALM, UNC5C, C9orf72, CDC5L, MARCHF11, FSD1, CHRM3, CCNYL2, OGDHL, SRSF12, MLLT10, ZNF678, ZNF445,
CCDC181, USPL1, PTPRN, CDC14A, BTBD2, ADAMTS9-AS2, LOC100507194, ZDHHC22, DIS3L2, MAST1, NMNAT2, H3-3B, GRIK5, FEV, BRF1, MAPK8IP2, COLEC11, AFDN-DT, CRABP1, SHF, CRTC2, BOLA3-DT, SCG3, CAMK4, UVSSA,
SAMD14, DUSP8, PURG, PCSK1N, CELF5, PPM1L, ZBTB5, KLF15, RAP1GAP2, DLG2, MYO16, FBLL1, JPH3, NEFM, CACNG1, CNTNAP5, ABI2, RPF1, RIT2, LOC100507362, LOC100506312, SLC22A17, N4BP2L2-IT2, TTC9B, CLIP3,
CCDC40, OGA, NDRG4, VPS37D, TEKT1, ATP6V1G2, ICA1, SORCS1, CLK1, METTL14, CADM3, GAB2, MEX3B, SULT1C4, PCGF1, RPS6KA6, RBM20, MTMR7, TRIM46, LOC100653021, NPY2R, SYNPO2, DNMT3A, ASTN2, PRRT2,
KLHL25, TTC21A, KLHDC8B, PDE2A, DCAF17, RELN, NSG2, TDH, SNORD114-3, LINC00307, COLQ, RFNG, CHRNA3, GGT7, NAA16, ZNF460, FAM86C1P, MYCN, C3orf18, RGS5, PCDHA3, MRPL10, ZNF34, HPCAL4, P2RX3,
SVBP, ARIH2OS, MYCNOS, SCN8A, DKFZp451B082, STON1, BMPR1B, KIF26B, ANKZF1, CACNG7, HAND2-AS1, SYT16, LRRTM2, PRPF40B, CSRNP3, GRIA4, CCSAP, TMEM151B, VANGL2, ST8SIA3, TMEM108, OPRM1, CNTN4, KCNJ8, TNPO2,
FAM185A, LOC285286, GPRASP1, PLCD4, CCDC136, NDUFB4, DLK1, PPEF1, LOC646808, EZH1, SLC9A5, CIRSR, ZNF709, CELF1, C16orf86, GAP43, LOC100505938, INSM2, TTC8, SETDB1, MELTF-AS1, PLCD1, TMEM130, PNMA8B, SYT4,
LCOR, EPB41L4A-AS1, DNAJC27, SLC18A2, JPH4, TTBK2, WDR86, VIP, GDAP1L1, RC3H1, LOC100129617, TFAP2B, SLC29A4, KLC4, ADH4, RUNDC3A, ZKSCAN7, PDE3A, RBM33, CEP44, CRYGD, MMS19, PRG4, RIMS4, CDON,
RGS11, PREPL, HCN3, ZNF483, BRSK2, POPDC1, ACVR1B, TCEAL7, EFNB3, PP2D1, CRMP1, ZNF358, GRID1, FOXJ3, SLC6A2, SLC4A8, C7, CTNNA2, LRRC7, PKD1, KLF3-AS1, NONO, ZAR1, LAMP5, BRAF,
IPMK, DCLK2, ZNF836, TMEM94, FAM131A, COQ8A, GNAO1, NAPB, ZSCAN2, SEZ6L, DPP6, RNF112, LOC100507475, ZKSCAN8, DOT1L, AKAIN1, RTN1, IGSF9B, HDGFL2, CCNT2, ADAM20, CACNA2D1, LSAMP, ZFYVE9, PIK3R2,
CCNI, HS3ST2, PROX1, WDR59, LOC148189, RTL5, PHYHIPL, PCDHGC4, LOC728052, KLF16, CNNM2, LOC100507009, RAB3A, TPPP, STMN4, SNRPE, MAB21L1, CAMKV, PACRG, TMEM198, STOX2, HCN2, ZNF536, CELF6, PLPPR5,
ZNF555, TRAF3IP2-AS1, RUFY2, DCTN1, PLCXD3, IL11RA, NHLRC2, STMN2, SNAP91, ATP1A3, MEG3, SCRT1, RMP64, MARCHF8, DRD4, LOC100507580, KIF1A, CELF3, LATS1, LOC100506034, GPC2, NRSN1, ADD2, PHOX2A, FRS3,
TXNDC16, CBX8, KCNJ9, AGBL5, ARK2C, RIC3, NLGN3, LOC100134361, CNTN2, ST6GALNAC3, SLC44A5, TIAL1, ACTL6B, USP35, BEGAIN, DUSP26, PDP2, RNF150, DHPS, KYAT3, ARMCX4, HAND1, LOC100505947, IKZF5, TSHZ2,
APC2, KLHL28, GNG3, IP6K2, FKBP1B, REEP2, TMOD1, SVOP, C1orf21, LOC401317

Gene set: MHHNB11 AUTONOMIC GANGLIA
